# regulation of brown fat cell differentiation (GO:0090335)

Organism: Rattus norvegicus
Source: miEAA, GO Annotations indirect mature

microRNAs (6):
rno-miR-200a-3p rno-miR-9a-5p rno-miR-93-5p rno-miR-34a-5p rno-miR-138-5p rno-miR-140-5p
